positive regulation of cardiac muscle cell proliferation (GO:0060045)
Rattus norvegicus, miEAA, GO Annotations mature

microRNAs (5):
- rno-miR-199a-3p
- rno-miR-204-5p
- rno-miR-210-3p
- rno-miR-410-3p
- rno-miR-495
